guanine deaminase activity
Aspergillus nidulans FGSC A4, Gene Ontology annotations

Catalysis of the reaction: guanine + H2O + H+ = xanthine + NH4+.

Identifier: GO:0008892
Parent terms: is a hydrolase activity, acting on carbon-nitrogen (but not peptide) bonds, in cyclic amidines; is a deaminase activity
Aspect: molecular function
Evidence codes: IBA biological aspect of ancestor; IEA electronic annotation

Genes annotated directly (2):
- ANIA_06815 (putative guanine deaminase): enables, IBA; IEA
- ANIA_10903 (chlorohydrolase family protein): enables, IBA; IEA
